Organism: Sus scrofa
Source: miEAA, miRBase Seed family mature

microRNAs (1):
- ssc-miR-296-3p

microRNA set: GGGUUGG
